Phenotype: abnormal negative regulation of mitotic DNA replication initiation
Species: Schizosaccharomyces pombe
Database: PomBase single-locus phenotype annotations
Description: A regulation phenotype observed in the vegetative growth phase of the life cycle in which negative regulation of the initiation of mitotic DNA replication is abnormal. May result in re-replication of all or part of the genome.
Identifier: FYPO:0000216
Synonyms: abnormal negative regulation of mitotic DNA replication initiation during vegetative growth
Parent terms: is a abnormal regulation of mitotic DNA replication initiation; is a abnormal negative regulation of DNA replication initiation
Child terms with annotated genes: abnormal negative regulation of mitotic DNA replication initiation resulting in complete rereplication (14); abnormal negative regulation of mitotic DNA replication initiation during cellular response to DNA damage (1)

Genes whose perturbation gives this phenotype (2):
- cdc18 (MCM loader): cdc18-C(150-577),T374A (amino_acid_deletion_and_mutation, Overexpression, Flow cytometry data) PMID:9739083
- cul4 (CLRC complex subunit, cullin 4): cul4delta (deletion, Flow cytometry data) PMID:15805471

Further genes annotated to more specific terms (14):
cdc11, cdc12, cdc13, cdc2, cdc4, cdc8, cds1, cut2, hus1, orc2, pop1, pop2, rum1, srw1
